# hyperandrogenism

Organism: Rattus norvegicus
Source: Alliance of Genome Resources disease annotations
Evidence codes: IEA electronic annotation; IEP expression pattern

A condition caused by the excessive secretion of ANDROGENS from the ADRENAL CORTEX; the OVARIES; or the TESTES. The clinical significance in males is negligible. In women, the common manifestations are HIRSUTISM and VIRILISM as seen in patients with POLYCYSTIC OVARY SYNDROME and ADRENOCORTICAL HYPERFUNCTION.

Associated genes (4):
- Il6st (interleukin 6 cytokine family signal transducer): implicated via orthology, IEA based on IL6ST (Hsa)
- Pomc (proopiomelanocortin): implicated via orthology, IEA based on pomca (Dre)
- Pparg (peroxisome proliferator-activated receptor gamma): marker, IEP PMID:20813360
- Prl3c1 (prolactin family 3, subfamily C, member 1): implicated via orthology, IEA based on Prl3c1 (Mmu)

Further genes annotated to more specific terms (3):
- H6pd (hexose-6-phosphate dehydrogenase (glucose 1-dehydrogenase))
- Hsd11b1 (hydroxysteroid 11-beta dehydrogenase 1)
- Wnt4 (Wnt family member 4)

Identifier: DOID:11613
Synonyms: hyperandrogenization syndrome
Parent terms: is a disorder of sexual development; is a Adrenogenital Syndrome; is a 46, XX Disorders of Sex Development
Child terms with annotated genes: cortisone reductase deficiency (2); Mullerian aplasia and hyperandrogenism (1)
